Organism: Homo sapiens
Source: Comparative Toxicogenomics Database

Marker or mechanism genes (4):
- TET2 (tet methylcytosine dioxygenase 2): PMID 24413737
- DNMT3A (DNA methyltransferase 3 alpha): PMID 24413737
- RHOA (ras homolog family member A): PMID 24413737, 24584070
- IDH2 (isocitrate dehydrogenase (NADP(+)) 2): PMID 24413737

Disease: Immunoblastic Lymphadenopathy
Identifier: MESH:D007119
